Gene set: survival
Species: Homo sapiens
Database: Harmonizome dataset Phosphosite Textmining Biological Term Annotations
Description: Time of survival is an information entity which is about the length of time a material entity has survived after some adverse event, such as infection from a disease. (Experimental Factor Ontology, EFO_0000714)
Set type: biological term
Association: protein-biological term associations by occurrence of biological term in abstracts of publications describing phosphosite on protein
Measurement: association by text-mining

Genes (524):
AATF, ABL1, ACACA, ACADVL, ACIN1, ACLY, ADAM17, ADRB2, AFAP1L2, AGAP2, AKT1, AKT1S1, AKT2, ALK, ALYREF, ANKRD2, APAF1, APLF, APP, AQP2, AQP5, AR, ARFIP2, ARHGDIB, ARHGEF2,
ATF1, ATF2, ATF4, ATM, ATP1A1, ATR, AURKAIP1, AURKB, BAD, BAK1, BARD1, BAX, BBC3, BCAR1, BCL2, BCL2L1, BCL2L11, BCR, BID, BIRC5, BLM, BMF, BNIP3, BRAF, BRCA1,
BRCA2, BUB3, C3, CACNA1C, CACNB2, CAMK1, CAMK2A, CAMK2G, CAMK4, CAMKK1, CAMKK2, CARD11, CASP3, CASP6, CASP7, CASP8, CASP9, CASR, CAV1, CBL, CCDC6, CCDC88A, CCND1, CD22, CD300LB,
CD37, CD44, CD79A, CDC25A, CDC25C, CDCP1, CDH5, CDK1, CDK10, CDK2, CDKN1A, CDKN1B, CDKN1C, CDKN2D, CEACAM1, CEBPB, CENPA, CEP250, CFL1, CHEK1, CHEK2, CHUK, CLDN7, CLK2, COIL,
COPS6, COX4I1, CREB1, CRK, CRKL, CROCC, CRTC1, CRTC2, CRYAA, CRYAB, CSF1R, CSF2RB, CSF3R, CTNNB1, CTTN, CXCR4, DAPK1, DAPP1, DCK, DCLRE1C, DEPTOR, DOCK1, DPYSL2, DUSP1, DUSP12,
DYNLL1, DYRK3, EEF1A1, EGFR, EIF2AK3, EIF2S1, EIF4B, EIF4E, EIF4EBP1, EIF4G1, EIF6, ELAVL1, ELK1, ENG, EP300, EPOR, ERBB2, ERBB3, ERCC3, ERN1, ESPL1, ESR1, ESR2, ETS1, ETS2,
EYA3, EZR, FADD, FAS, FBXW7, FEN1, FGFR1, FGFR2, FLII, FLNA, FLT3, FLT4, FOXG1, FOXO1, FOXO3, FOXO4, FOXO6, FRS2, FSCN1, FUS, FYN, FZR1, GABBR1, GABBR2, GABRB2,
GAP43, GAPDH, GATA1, GATA4, GJA1, GORASP2, GRB2, GRB7, GRIN2B, GRIN2C, GRK2, GSK3A, GSK3B, GYS1, H2AX, H2BC15, H2BC3, H3-3B, H3C1, HDAC5, HDAC6, HIF1A, HIP1, HMOX1, HRAS,
HSPA1A, HSPB1, HTRA2, HTT, ICAM1, IER3, IGF1R, IGFBP2, IGFBP3, IGFBP5, IKBKB, IKBKG, IL2RB, IL7R, ILK, INCENP, INSR, IP6K2, IRAK1, IRF3, IRF8, IRS1, IRS2, ITCH, ITGB1,
ITGB4, ITPR1, JAK1, JAK2, JUN, KAT5, KCNA4, KCNB1, KDR, KIT, KRT17, KRT18, KRT8, L1CAM, LASP1, LATS1, LCK, LEPR, LGALS3, LIMA1, LMNA, LMTK1, LYN, MAFA, MAOA,
MAP1LC3A, MAP2K1, MAP2K2, MAP2K4, MAP3K11, MAP3K5, MAPK1, MAPK10, MAPK14, MAPK3, MAPK7, MAPK8, MAPK9, MAPKAPK2, MAPT, MARCKS, MARK2, MCL1, MCM2, MCM7, MCTS1, MDM2, MDM4, MEF2A, MEF2C,
MEF2D, MET, MITF, MKNK1, MMP14, MOB1B, MRPL10, MSN, MTOR, MYB, MYC, MYD88, MYL12B, NBN, NCOR2, NDRG1, NDUFV2, NEUROD1, NFAT5, NFATC1, NFE2L1, NFE2L2, NFKB1, NFKB2, NFKBIA,
NFKBIB, NGFR, NHEJ1, NIBAN1, NKX3-1, NOS2, NOS3, NPM1, NR3C1, NR4A1, NR4A2, NSMF, NTRK1, NTRK2, NTRK3, NUAK1, OXSR1, PA2G4, PAG1, PAK1, PAK2, PAK4, PARN, PARP1, PAWR,
PCNA, PDCD4, PDGFRB, PDHA1, PDK1, PDPK1, PEA15, PFN2, PGR, PGRMC1, PHB1, PHB2, PHF20, PI4KB, PIDD1, PIK3C2A, PIK3R1, PIK3R2, PIKFYVE, PIM1, PIN1, PINK1, PITPNB, PKN1, PLA2G4A,
PLCB3, PLCG1, PLD2, PLK1, PLN, PNKP, POLH, POLR2A, POU4F1, PPARA, PPARG, PPP1CA, PPP1R12A, PPP1R13L, PPP1R14B, PPP2CA, PPP2R5B, PPP3CA, PRKAA1, PRKAA2, PRKACA, PRKCA, PRKCB, PRKCD, PRKCE,
PRKCG, PRKCI, PRKCZ, PRKD1, PRKDC, PRKRA, PRLR, PRPH, PSEN1, PTEN, PTK2, PTK2B, PTK6, PTPN11, PTPN5, PTPN6, PTPRJ, PXN, RACK1, RAD17, RAD9A, RAF1, RAPGEF1, RASSF1, RB1,
RDX, RELA, RET, RGS10, RHO, RICTOR, RLIM, RPA2, RPLP2, RPS3, RPS6, RPS6KA1, RPS6KA3, RPS6KA5, RPS6KA6, RPS6KB1, RPTOR, SDHA, SFN, SGK1, SGK3, SH2B1, SH2B3, SH3GL1, SH3RF1,
SHC1, SHC3, SIK1, SIK2, SIRT1, SIRT2, SKP2, SLC9A1, SLK, SMAD1, SMAD2, SMAD3, SMARCAL1, SMARCC2, SMC1A, SMC3, SMN1, SNAP91, SNCA, SNRNP70, SOD2, SP1, SPHK1, SPTLC1, SQSTM1,
SRC, SRPK2, SRSF1, SSTR2, STAT1, STAT2, STAT3, STAT5A, STAT5B, STK11, STK3, STK38L, STK39, STK4, STMN1, SUDS3, SYN1, TCF3, TCP1, TDP1, TEK, TELO2, TERT, TFRC, TGFBR1,
TH, THEM4, THOC5, TIE1, TLE1, TLK1, TNK2, TNKS, TOPBP1, TP53, TP63, TP73, TRAF1, TRIM28, TRPV4, TSC2, TTC3, TTI1, TTK, TWIST1, TXN, UGT1A10, UGT1A7, UIMC1, ULK1,
URI1, USF1, VASP, VCL, VCP, VHL, VIM, VRK1, WDR77, WNK1, WWOX, XBP1, XIAP, XPA, XRCC1, XRCC6, YAP1, YBX1, YES1, YWHAB, YWHAZ, ZAP70, ZBTB4, ZYX
